androgen catabolic process
Canis lupus familiaris, Gene Ontology annotations

The chemical reactions and pathways resulting in the breakdown of androgens, C19 steroid hormones that can stimulate the development of male sexual characteristics.

Identifier: GO:0006710
Synonyms: androgen breakdown; androgen catabolism; androgen degradation
Parent terms: is a steroid catabolic process; is a androgen metabolic process; is a hormone catabolic process
Aspect: biological process
Evidence codes: IEA electronic annotation

Genes annotated directly (1):
- CYP19A1 (cytochrome P450 family 19 subfamily A member 1): involved in, IEA
